Gene list: PE(14:0/22:0)
Species: Homo sapiens
Database: Harmonizome dataset HMDB Metabolites of Enzymes
Link: http://www.hmdb.ca/metabolites/HMDB08841
Set type: metabolite
Association: protein-metabolite associations by manual literature curation
Measurement: association by literature curation

Genes (42):
- PEMT (phosphatidylethanolamine N-methyltransferase)
- ATP9A (ATPase phospholipid transporting 9A)
- PLSCR1 (phospholipid scramblase 1)
- PLA2G1B (phospholipase A2 group IB)
- PLA2G10 (phospholipase A2 group X)
- ATP8B2 (ATPase phospholipid transporting 8B2)
- PLD1 (phospholipase D1)
- PLSCR2 (phospholipid scramblase 2)
- ATP10B (ATPase phospholipid transporting 10B (putative))
- PLA2G2E (phospholipase A2 group IIE)
- PLD2 (phospholipase D2)
- PLA2G2F (phospholipase A2 group IIF)
- ATP10D (ATPase phospholipid transporting 10D (putative))
- PEBP4 (phosphatidylethanolamine binding protein 4)
- ATP11B (ATPase phospholipid transporting 11B (putative))
- PLA2G12B (phospholipase A2 group XIIB)
- ATP8A2 (ATPase phospholipid transporting 8A2)
- PLSCR5 (phospholipid scramblase family member 5)
- PLA2G4B (phospholipase A2 group IVB)
- PLA2G6 (phospholipase A2 group VI)
- PLA2G5 (phospholipase A2 group V)
- NAPEPLD (N-acyl phosphatidylethanolamine phospholipase D)
- PLA2G3 (phospholipase A2 group III)
- PLA2G2D (phospholipase A2 group IID)
- PISD (phosphatidylserine decarboxylase)
- PLSCR4 (phospholipid scramblase 4)
- PLA2G4A (phospholipase A2 group IVA)
- ATP11A (ATPase phospholipid transporting 11A)
- PLSCR3 (phospholipid scramblase 3)
- ATP8B4 (ATPase phospholipid transporting 8B4 (putative))
- ATP10A (ATPase phospholipid transporting 10A (putative))
- PLD4 (phospholipase D family member 4)
- ATP8A1 (ATPase phospholipid transporting 8A1)
- ATP8B1 (ATPase phospholipid transporting 8B1)
- CEPT1 (choline/ethanolamine phosphotransferase 1)
- PLD3 (phospholipase D family member 3)
- PEBP1 (phosphatidylethanolamine binding protein 1)
- ATP11C (ATPase phospholipid transporting 11C (ATP11C blood group))
- ABHD4 (abhydrolase domain containing 4, N-acyl phospholipase B)
- ATP8B3 (ATPase phospholipid transporting 8B3)
- PLTP (phospholipid transfer protein)
- SELENOI (selenoprotein I)
